Compound: DIMETHYLTRYPTAMINE
Species: Homo sapiens
Database: DSigDB
Evidence: text mining of abstracts

Genes named with it (2):
- DMTN (dematin actin binding protein): PMID 24983923, 21058415, 23598143, 24284475, 23619992, 22209595
- MAOB (monoamine oxidase B): PMID 23061319, 22577086, 21058415, 21622895, 22691716
